Organism: Homo sapiens
Source: Gene Ontology annotations
Aspect: molecular function
Evidence codes: EXP inferred from experiment; IDA direct assay; IEA electronic annotation

Genes annotated directly (1):
- MAPDA: enables, EXP PMID:21755941; EXP PMID:29884623; IDA (has input N(6)-methyl-AMP(2-); has output IMP(2-); part of toxic metabolite repair) PMID:40840445; IDA (has input CHEBI:235457; has output IMP(2-); part of toxic metabolite repair) PMID:40840445; 2 more

GO term: N6-methyl-AMP deaminase activity
Catalysis of the reaction: H+ + H2O + N6-methyl-AMP = IMP + methylamine. Can also use N6-methyl-dAMP as a substrate.
Identifier: GO:0062154
Synonyms: MAPDA; N6-mAMP deaminase activity; N6-methyl-AMP/dAMP aminohydrolase
Parent terms: is a deaminase activity
